Organism: Homo sapiens
Source: DSigDB
Evidence: PubChem bioassay activity

Targets (7):
- HTR1E (5-hydroxytryptamine receptor 1E)
- HTR1F (5-hydroxytryptamine receptor 1F)
- HTR2A (5-hydroxytryptamine receptor 2A)
- HTR2B (5-hydroxytryptamine receptor 2B)
- HTR2C (5-hydroxytryptamine receptor 2C)
- HTR5A (5-hydroxytryptamine receptor 5A)
- HTR6 (5-hydroxytryptamine receptor 6)

Compound: ERGOTAMINE
